Organism: Mus musculus
Source: Mouse Genome Informatics, Mammalian Phenotype annotations of single-gene genotypes

Genes whose perturbation gives this phenotype (65):
- H2-T23 (histocompatibility 2, T region locus 23): H2-T23<tm1Cant>/H2-T23<tm1Cant> PMID:15098030; H2-T23<tm3Cant>/H2-T23<tm3Cant> PMID:19047627
- Mpo (myeloperoxidase): Mpo<tm1Lus>/Mpo<tm1Lus> PMID:11108938
- Cd247 (CD247 antigen): Cd247<tm2.1Lov>/Cd247<tm2.1Lov> PMID:22945921
- Usp25 (ubiquitin specific peptidase 25): Usp25<Gt(RRS805)Byg>/Usp25<Gt(RRS805)Byg> PMID:23042150
- Sit1 (suppression inducing transmembrane adaptor 1): Sit1<tm1Lsmn>/Sit1<tm1Lsmn> PMID:16107703
- Rnf128 (ring finger protein 128): Rnf128<tm1Cdon>/Rnf128<+> PMID:20493730; Rnf128<tm1Cdon>/Rnf128<tm1Cdon> PMID:20493730
- Ptprz1 (protein tyrosine phosphatase receptor type Z, polypeptide 1): Ptprz1<tm1Schl>/Ptprz1<tm1Schl> PMID:12355066
- Il27 (interleukin 27): Il27<tm1Cua>/Il27<tm1Cua> PMID:19380822
- Nrros (negative regulator of reactive oxygen species): Nrros<tm1Lex>/Nrros<tm1Lex> PMID:24739962
- Pgap3 (post-GPI attachment to proteins 3): Pgap3<tm1.1Ymra>/Pgap3<tm1.1Ymra> PMID:22227195
- Lgals1 (lectin, galactose binding, soluble 1): Lgals1<tm1Rob>/Lgals1<tm1Rob> PMID:17589510
- Nr3c1 (nuclear receptor subfamily 3, group C, member 1): Nr3c1<tm2.1Gsc>/Nr3c1<+> PMID:18523311
- Zc3h12d (zinc finger CCCH type containing 12D): Zc3h12d<tm1Tom>/Zc3h12d<tm1Tom> PMID:24415781
- C1qtnf6 (C1q and tumor necrosis factor related protein 6): C1qtnf6<tm1Yiw>/C1qtnf6<tm1Yiw> PMID:26404464
- Hcst (hematopoietic cell signal transducer): Hcst<tm1.1Dnax>/Hcst<tm1.1Dnax> PMID:17100879
- Btn2a2 (butyrophilin, subfamily 2, member A2): Btn2a2<tm1.2Wrth>/Btn2a2<tm1.2Wrth> PMID:26809444
- Mir125a (microRNA 125a): Mir125a<tm1Smoc>/Mir125a<tm1Smoc> PMID:25963922
- Entpd7 (ectonucleoside triphosphate diphosphohydrolase 7): Entpd7<tm1Ktak>/Entpd7<tm1Ktak> PMID:23241884
- Vtcn1 (V-set domain containing T cell activation inhibitor 1): Vtcn1<tm1Xxz>/Vtcn1<tm1Xxz> PMID:21727190
- Vwf (Von Willebrand factor): Vwf<tm1Wgr>/Vwf<tm1Wgr> PMID:18688020
- Il21 (interleukin 21): Il21<tm1Lex>/Il21<tm1Lex> PMID:18546146
- Pdcd1 (programmed cell death 1): Pdcd1<tm1Llc>/Pdcd1<tm1Llc> PMID:17182110
- Mapk3 (mitogen-activated protein kinase 3): Mapk3<tm1Gela>/Mapk3<tm1Gela> PMID:16081808
- Cd59a (CD59a antigen): Cd59a<tm1Bpm>/Cd59a<tm1Bpm> PMID:14631387
- Lrch1 (leucine-rich repeats and calponin homology (CH) domain containing 1): Lrch1<em1Hwa>/Lrch1<em1Hwa> PMID:28028151
- Cd274 (CD274 antigen): Cd274<tm1.1Lex>/Cd274<tm1.1Lex> PMID:17182110; Cd274<tm1Lpc>/Cd274<tm1Lpc> PMID:18825752
- Tnfrsf1b (tumor necrosis factor receptor superfamily, member 1b): Tnfrsf1b<tm1Mwm>/Tnfrsf1b<tm1Mwm> PMID:10064079
- Cxcl10 (C-X-C motif chemokine ligand 10): Cxcl10<tm1Adl>/Cxcl10<tm1Adl> PMID:14688366
- Ikzf4 (IKAROS family zinc finger 4): Ikzf4<tm1.1Etms>/Ikzf4<tm1.1Etms> PMID:26062998
- Cd300lf (CD300 molecule like family member F): Cd300lf<tm1Gne>/Cd300lf<tm1Gne> PMID:20038601
- Dusp22 (dual specificity phosphatase 22): Dusp22<tm1Tht>/Dusp22<tm1Tht> PMID:24714587
- Ngfr (nerve growth factor receptor (TNFR superfamily, member 16)): Ngfr<tm1Jae>/Ngfr<tm1Jae> PMID:16519950
- Ifng (interferon gamma): Ifng<tm1Ts>/Ifng<tm1Ts> PMID:8766573
- Tigit (T cell immunoreceptor with Ig and ITIM domains): Tigit<tm1Sdl>/Tigit<tm1Sdl> PMID:21199897
- Dusp14 (dual specificity phosphatase 14): Dusp14<Gt(OST210117)Lex>/Dusp14<Gt(OST210117)Lex> PMID:24403530
- Ackr4 (atypical chemokine receptor 4): Ackr4<tm1.1Rjbn>/Ackr4<tm1.1Rjbn> PMID:20562329
- Cblb (Cbl proto-oncogene b): Cblb<tm1Hua>/Cblb<tm1Hua> PMID:15589167
- Il9r (interleukin 9 receptor): Il9r<tm1Jcrd>/Il9r<tm1Jcrd> PMID:19433802
- Ifnb1 (interferon beta 1, fibroblast): Ifnb1<tm1Tl>/Ifnb1<tm1Tl> PMID:12707359
- Cd74 (CD74 antigen (invariant polypeptide of major histocompatibility complex, class II antigen-associated)): Cd74<tm3Liz>/Cd74<tm3Liz> PMID:11602620; Cd74<tm2Liz>/Cd74<tm2Liz> PMID:11602620
- Cd276 (CD276 antigen): Cd276<tm1Mak>/Cd276<tm1Mak> PMID:12925852
- Mog (myelin oligodendrocyte glycoprotein): Mog<tm1Reid>/Mog<tm1Reid> PMID:14624757
- Nfil3 (nuclear factor, interleukin 3, regulated): Nfil3<tm1.1Kubo>/Nfil3<tm1.1Kubo> PMID:21460847
- Gadd45b (growth arrest and DNA-damage-inducible 45 beta): Gadd45b<tm1Flv>/Gadd45b<tm1Flv> PMID:16287712
- Btla (B and T lymphocyte associated): Btla<tm1Kmm>/Btla<tm1Kmm> PMID:12796776
- Tnfrsf1a (tumor necrosis factor receptor superfamily, member 1a): Tnfrsf1a<tm1.1Gkl>/Tnfrsf1a<tm1.1Gkl> PMID:15289505
- Cd200 (CD200 molecule): Cd200<tm1Jods>/Cd200<tm1Jods> PMID:11099416
- Icos (inducible T cell co-stimulator): Icos<tm1Flv>/Icos<tm1Flv> PMID:11343121
- Cx3cr1 (C-X3-C motif chemokine receptor 1): Cx3cr1<tm1Litt>/Cx3cr1<tm1Litt> PMID:16675847; Cx3cr1<tm1Litt>/Cx3cr1<+> PMID:16675847
- Map4k1 (mitogen-activated protein kinase kinase kinase kinase 1): Map4k1<tm1Tht>/Map4k1<tm1Tht> PMID:17115060
- Il25 (interleukin 25): Il25<tm1Dart>/Il25<tm1Dart> PMID:17200411
- Avil (advillin): Avil<tm2(cre)Fawa>/Avil<tm2(cre)Fawa> PMID:30126982
- Igh-J (immunoglobulin heavy chain, joining region): Igh-J<tm1Aigl>/Igh-J<+> PMID:9653093
- Nos2 (nitric oxide synthase 2, inducible): Nos2<tm1Mrl>/Nos2<tm1Mrl> PMID:9510198
- Hrh3 (histamine receptor H3): Hrh3<Eae8-s>/? PMID:9712054; Hrh3<tm1Twl>/Hrh3<tm1Twl> PMID:17548817
- Mmp2 (matrix metallopeptidase 2): Mmp2<tm1Ito>/Mmp2<tm1Ito> PMID:15522913
- Vsig4 (V-set and immunoglobulin domain containing 4): Vsig4<tm1Gne>/Vsig4<tm1Gne> PMID:30662948
- Cntf (ciliary neurotrophic factor): Cntf<tm1Mpin>/Cntf<tm1Mpin> PMID:12042814
- Il21r (interleukin 21 receptor): Il21r<tm1Kopf>/Il21r<tm1Kopf> PMID:18546146
- Mbp (myelin basic protein): Mbp<shi>/Mbp<shi> PMID:9628454
- Tnfsf10 (tumor necrosis factor (ligand) superfamily, member 10): Tnfsf10<tm1Mjs>/Tnfsf10<tm1Mjs> PMID:16174101
- Cd19 (CD19 antigen): Cd19<tm1Tft>/Cd19<tm1Tft> PMID:16507897
- Thop1 (thimet oligopeptidase 1): Thop1<Gt(CSG163)Byg>/Thop1<Gt(CSG163)Byg> PMID:31431000
- Mr1 (major histocompatibility complex, class I-related): Mr1<tm1Gfn>/Mr1<tm1Gfn> PMID:16878136
- Ifngr1 (interferon gamma receptor 1): Ifngr1<tm1Agt>/Ifngr1<tm1Agt> PMID:8871615

Phenotype: increased susceptibility to experimental autoimmune encephalomyelitis
greater likelihood that an organism will develop disease symptoms similar to human multiple sclerosis upon induction with antigens to Myelin Basic Protein (MBP), Proteolipid Protein (PLP), and/or Myelin Oligodendrocyte glycoprotein (MOG)
Identifier: MP:0004799
Synonyms: decreased resistance to EAE; decreased resistance to experimental allergic encephalitis; decreased resistance to experimental allergic encephalomyelitis; decreased resistance to experimental autoimmune encephalomyelitis; increased susceptibility to EAE; increased susceptibility to experimental allergic encephalitis
Parent terms: is a increased susceptibility to autoimmune disorder
